Organism: Homo sapiens
Source: Enrichr library PhenGenI Association 2021
Set type: genes mapped to variants associated with a trait
Resource: https://www.ncbi.nlm.nih.gov/gap/phegeni

Genes (288):
PKIA, MAZ, DDX10P1, RGS1, PDE4A, MIR625, TUBB, MIR548H2, PCSK5, TNFRSF1A, MMP8, FAM47B, FGFR3P1, TRIM42, RPS7P7, ARL11, DSC1, SAMD12, TAGAP, RAD21L1, CD58, LINC00298, TCF7, MIR548AC, POPDC3,
ALPK2, GRXCR1, NCOA4P1, ARHGEF10, CYP27B1, RNA5SP173, ZFP36L1, LOC101927314, ZFP36L2, HLA-A, NPEPPS, CIMAP1B, ASAP1, IL2RA, SUMF1, STAU2-AS1, NPM1P28, MGAT5, LOC101928464, FCRL3, PTPRK, HMGB3P25, CD6, GPC5, SVIL,
HLA-DRB6, RREB1, DKKL1, LOC100506023, MIR1255B1, LINC01551, MIR1208, EGFL6, MICD, SGCD, SPEF2, MAP3K14, POPDC1-AS1, LINC01108, TRIM26, HNRNPKP2, SYK, CUEDC1, HNRNPA1P20, PRKRA, RPL7AP28, NLRP11, TTC34, GAPDHP56, ERG,
MAPK1, MIR1204, AGAP2, POLR1HASP, ZDHHC20P2, LINC00290, LOC101927027, TRIM40, MTCO3P1, RPL6P17, DLEU1, RNF39, CYP24A1, LOC90768, CSMD1, ASAP2, CBLN2, MRPS17P5, METTL1, CDH4, ARHGAP27, RNU4ATAC2P, DSG1, RCBTB1, UBBP1,
HLA-DQA1, HLA-DQB1, RPL30P3, HIGD1AP18, LINC-ROR, KPNB1, CMC1, LINC01082, PUS7P1, ADRA1B, NFE2L3P1, ELAC1, HLA-DRB9, RPL5, GRHL3, IL7R, STAU2, MAF, CHST12, BTF3L4P3, ZMIZ1, EXOC6, RPL21P46, SLC44A4, TRIM31,
HSPB1, MERTK, YWHAG, HLA-F, MLANA, RPS23P3, TRIM2, PLCL2, DDAH1, USP31, ZNF433, RPL23AP41, HLA-DRB1, HLA-F-AS1, NCOA5, IL22RA2, VAV2, ARHGAP5-AS1, CLSTN2, TRA-TGC10-1, VCAM1, MET, PPP1R11, NFKBIZ, IGF2R,
EOMES, INAVA, RPL13P2, HNRNPA1P2, HCG23, CD40, FLOT1, SAE1, PLEK, MAMSTR, RPL32P23, CD86, PVR, RNF144A, SP140, MXI1, DYNLRB2, TOP3A, MIR924HG, FOXO3, GTSCR1, ACTRT2, BICD1, LOC100506047, EVI5,
L3MBTL3, TNFAIP3, FBXO48, LOC101928791, ZBTB46, HLA-W, MIR548AG2, HCG4P4, TRIM10, MYNN, MRGPRE, LINC00824, HS3ST2, LOC285626, HCG9, BTNL2, MYB, ZNF767P, CXCR5, RELN, FXYD4, RNA5SP309, CENPC, CD5, HLA-DRA,
PMAIP1, MPV17L2, FUT2, IL12A, EXTL2, SLC30A7, DIPK1A, RNASEL, RNA5SP271, TIMMDC1, LINC00603, RGS21, RGS14, KCNB2, IL12A-AS1, SLC15A2, SNHG28, VTI1A, TBC1D2, HLA-DQA2, TRI-TAT2-1, RGCC, EPS15L1, AHI1, LOC101927998,
RAB38, MALT1, TBKBP1, EN1, BATF, SOX8, RPS6KB1, BUD13, BACH2, SSTR5-AS1, TMEM47, TRIM15, SMAD4, MIR3662, RASGEF1A, INSIG2, FGFR3P2, MIR1181, RPL15P15, TNFSF14, VWA8, HHEX, TSBP1, HCG18, RMI2,
STAT3, LOC100131395, MPHOSPH9, VDAC1, HACE1, CPAMD8, CLECL1, MMP10, MANBA, NCKAP5, KCNIP1, BCL10, SESN3, MIR4801, ATP1A1-AS1, LEKR1, C1GALT1, BRINP1, DCHS2, PTGER4, KRT18P63, PVT1, MIR6774, TLL1, BOD1L2,
CLEC16A, NDFIP1, NDUFA5P1, AXDND1, CBLB, HCG17, IL20RA, PABPC1P11, ILDR1, PDZRN4, KIF1B, ZPLD1, NUBPL

Set: Multiple Sclerosis
